GO term: mesoderm development
Species: Gallus gallus
Database: Gene Ontology annotations
Description: The process whose specific outcome is the progression of the mesoderm over time, from its formation to the mature structure. The mesoderm is the middle germ layer that develops into muscle, bone, cartilage, blood and connective tissue.
Identifier: GO:0007498
Parent terms: is a tissue development; is a animal gross anatomical part developmental process
Child terms with annotated genes: axial mesoderm development (1); mesoderm morphogenesis (22); paraxial mesoderm development (1); lateral mesoderm development (4); mesendoderm development (1); intermediate mesoderm development (1)
Aspect: biological process
Evidence codes: IEA electronic annotation; ISA sequence alignment; NAS non-traceable author statement

Genes annotated directly (2):
- ATVR1 (serine/threonine-protein kinase receptor): involved in, ISA PMID:10885742
- INHBA (inhibin beta A subunit): involved in, NAS PMID:9694626

Genes annotated directly: involved in, IEA (5):
- ZIC3 (Zic family member 3)
- NOG (noggin)
- LOC769000 (mothers against decapentaplegic homolog 2-like)
- BMP4 (bone morphogenetic protein 4)
- SMAD2 (SMAD family member 2)

Further genes annotated to more specific terms (23):
- ACVR2A (activin A receptor type 2A)
- ACVR2B (activin A receptor type 2B)
- AHDC1 (AT-hook DNA binding motif containing 1)
- CER1 (cerberus 1, DAN family BMP antagonist)
- CRB2 (crumbs 2, cell polarity complex component)
- EOMES (eomesodermin)
- FGF2 (fibroblast growth factor 2)
- HOXA11 (homeobox A11)
- ITGA2 (integrin subunit alpha 2)
- ITGA3 (integrin subunit alpha 3)
- ITGA8 (integrin subunit alpha 8)
- ITGB1 (integrin subunit beta 1)
- ITGB3 (integrin subunit beta 3)
- MESP1 (mesoderm posterior bHLH transcription factor 1)
- MESP2 (mesoderm posterior bHLH transcription factor 2)
- MSGN1 (mesogenin 1)
- SHH (sonic hedgehog)
- SMO (smoothened, frizzled class receptor)
- TAF10 (TATA-box binding protein associated factor 10)
- TBX19 (T-box transcription factor 19)
- TBX3 (T-box transcription factor 3)
- TBXT (T-box transcription factor T)
- WLS (wntless Wnt ligand secretion mediator)
